GFOD1 (Homo sapiens): relations recorded in MSigDB transcription factor motif sets

GFOD1 has its expression controlled by GABPA; GABPB2; NR3C1; POU2F1.